PMC4693238 F3
Homo sapiens, Enrichr library PFOCR Pathways 2023

Study: PMC4693238
Set type: genes read from a pathway figure of a published paper
Resource: https://pfocr.wikipathways.org/

Genes (9):
IRF3, IRF7, IRF9, TLR7, MAVS, TBK1, ADAR, MYD88, TLR3
